# transient cerebral ischemia

Organism: Homo sapiens
Source: Harmonizome dataset DISEASES Text-mining Gene-Disease Association Evidence Scores
Set type: disease
Association: gene-disease associations from automated text-mining of biomedical literature
Measurement: association by text-mining

Genes (247):
PLAT, AFG2A, SCAI, AIF1, CRP, GRIN2A, MAP3K11, RBFOX3, CA1, FOXJ2, ACE, SUMO3, ATP6V0D1, SUMO2, F2, PVALB, CA13, DLG4, MMD, MAP2, RAB33B, HAAO, EIF2S1, ODC1, GRIK2,
PPBP, COL14A1, CASP3, OR13J1, F3, CNTNAP1, F5, CA4, MTHFR, HSPA4, PF4, MRS2, NMT1, KYNU, MMP9, NEUROD6, ITGA2B, S100B, YWHAG, DNAJB1, FOS, SELP, DNAJA4, SOD2, CCDC27,
GFAP, PTCH1, ICAM1, PARN, INCA1, KCNJ13, ALB, IFRD1, UBE2G1, FLRT3, KMO, TXN2, EEF2, ATP5MC2, NOS3, GRIN2B, BDNF, NCBP3, ALOXE3, SMTNL1, SERPINC1, ELF2, MT2A, DNM1, AAMP,
PROS1, OR4F29, CALM3, CALM2, PRDX3, CALM1, PLCH2, ALG10, LCN2, UBE2G2, FABP3, PPP1R15A, PCLAF, IL31RA, VWF, APOE, ALOX12B, DCX, GBP2, NLGN2, UBIAD1, MACROD2, NOTCH3, ACVRL1, ST3GAL5,
PLA2G1B, HMGCR, CAMK2G, NOTCH4, MMP2, CLEC3B, AQP4, FBXL15, P2RY1, BACE2, IL1RN, IL6, DECR1, ESAM, UBE2I, CASP9, PIAS2, HSPA8, PLA2G7, RRAS2, SLC8A1, PIAS4, JUN, DNAH8, HMOX2,
AK6, COG2, GDI2, NLGN1, ATAD3C, GAD1, PTH1R, C1QTNF12, FBXO2, F8, FAM131C, FABP9, FLVCR2, CTPS1, TNNI3, PPP1R12A, DR1, EIF2B5, TSPAN10, MAPT, NCOA1, SST, KYAT1, ATP12A, ATP4A,
ANGPTL6, ALOX15B, FUCA1, FOXO4, PHLDA1, NGF, IDO1, AHRR, HSPBP1, GRIN2C, PFAS, ERN1, EIF4G2, PLG, MEMO1, MAPK10, TFPI, PENK, AMH, GP6, BHLHE40, SUMO1, AANAT, BCHE, CAT,
GCKR, CD14, PPT2, MAPK7, SMUG1, SRD5A1, QPCT, GPX1, PPARG, CLCA4, DPP7, GRIK1, ERCC6L, WRAP73, SERPINE1, DBN1, BAX, TIMP1, TNF, PTK2, IGLV5-52, PTGS2, IL1B, ZBTB48, PER1,
AKT1, CNR1, DPP9, CCL2, F7, CLCN6, LRG1, NOS2, CLCA2, CYBA, DFFB, NCAN, CUTA, CYP2C19, RAD21, CLIP1, PTGES, HMOX1, ACHE, MAP4, NSF, BAGE2, GDF15, GPX5, GPX4,
LARS1, CA14, BCL2L1, DPP8, DNTT, BPGM, POLL, GAD2, ENO2, NTRK2, ATF2, COCH, EHF, NES, SIRPA, INA, CETP, PRKAR1A, LRP5, CALCA, SELE, APOB
